# irf8

Organism: Homo sapiens
Source: Harmonizome dataset GeneRIF Biological Term Annotations
Set type: biological term
Association: gene-biological term associations from literature-supported statements describing functions of genes
Measurement: association by literature curation

interferon regulatory factor 8. Interferon consensus sequence-binding protein (ICSBP) is a transcription factor of the interferon (IFN) regulatory factor (IRF) family. Proteins of this family are composed of a conserved DNA-binding domain in the N-terminal region and a divergent C-terminal region that serves as the regulatory domain. The IRF family proteins bind to the IFN-stimulated response element (ISRE) and regulate expression of genes stimulated by type I IFNs, namely IFN-alpha and IFN-beta. IRF family proteins also control expression of IFN-alpha and IFN-beta-regulated genes that are induced by viral infection. [provided by RefSeq, Jul 2008] (NCBI Entrez Gene Database, 3394)

Genes (36):
NF1, IRF1, IL12B, IFNB1, H1-2, TRAF6, CD6, IRF2, CXCR4, IFNG, IKZF1, TLR2, POU2F2, TLR9, IKZF3, IRF8, TNFSF13, H1-5, ZPBP2, EBF1, TNFRSF1A, SUMO3, NCF2, SUMO2, H1-4,
TMEM39A, TYK2, IRF3, IFIH1, SPI1, NFKB1, ARID1A, STAT1, H1-3, TLR3, IRF4
